microRNA set: GO0045629 negative regulation of t helper 2 cell differentiation
Species: Mus musculus
Database: miEAA, miRWalk GO mature

microRNAs (3):
mmu-miR-26a-5p mmu-miR-9-5p mmu-miR-223-3p
